Organism: Rattus norvegicus
Source: SMPDB, Enrichment Map gene sets
Note: members projected from human orthologs

Genes (10):
- Tkt (transketolase)
- Rbks (ribokinase)
- Gpi (glucose-6-phosphate isomerase)
- Prps1 (phosphoribosyl pyrophosphate synthetase 1)
- Rpia (ribose 5-phosphate isomerase A)
- G6pd (glucose-6-phosphate dehydrogenase)
- Aldoa (aldolase, fructose-bisphosphate A)
- Taldo1 (transaldolase 1)
- Pfkl (phosphofructokinase, liver type)
- Fbp1 (fructose-bisphosphatase 1)

Pathway: Transaldolase Deficiency
Identifier: SMP0120804
